Gene set: neoplasm of the gallbladder
Species: Homo sapiens
Database: Harmonizome dataset GWASdb SNP-Phenotype Associations
Description: The presence of a neoplasm of the gallbladder. (Human Phenotype Ontology, HP_0100575)
Link: http://jjwanglab.org/gwasdb/gwasdb2/gwasdb2/go_trait/HP:0100575
Set type: phenotype
Association: gene-phenotype associations by manual GWAS curation
Measurement: genetic association by data aggregation from genome-wide association and other genetic association studies

Genes (14):
DCC, CNTN4, KIAA0825, PSD3, ATP10B, KIRREL3, HERC6, PGAP1, C2orf66, MAB21L4, ERC1, GRID1, TGFBR1, DSCAML1
